high-density lipoprotein particle receptor binding
Homo sapiens, Gene Ontology annotations

Binding to a high-density lipoprotein receptor.

Identifier: GO:0070653
Synonyms: HDL receptor binding; high-density lipoprotein receptor binding
Parent terms: is a lipoprotein particle receptor binding
Aspect: molecular function
Evidence codes: IBA biological aspect of ancestor; IPI physical interaction

Genes annotated directly (3):
- APOA1 (apolipoprotein A1): enables, IPI with SCARB1 PMID:10764676; IPI with SCARB1 PMID:12651854
- APOA2 (apolipoprotein A2): enables, IPI with SCARB1 PMID:10764676
- APOC3 (apolipoprotein C3): enables, IPI with UniProtKB:Q61009 PMID:9254056; IBA
